Organism: Homo sapiens
Source: ChEA3, Enrichr query co-occurrence library
Content: the 300 genes that most often appear with the factor in gene lists submitted for enrichment analysis

Co-occurring genes (299):
BHLHE40, EGR1, NCOA3, TXNIP, TSC22D3, CDKN1A, FOS, FOXO3, DDIT4, HOOK2, JUN, CTDSP2, YPEL3, LRIG1, BCL6, KLHL24, PKN1, MYC, PXDN, NDRG1, HMOX1, SLC38A1, BTG2, CHEK2, CITED2,
IRS2, HBP1, PIK3IP1, MXD4, CCNG2, CCND1, ID2, GRN, AURKB, ERBB3, FOXO1, BTG1, KLF4, CEBPA, DUSP12, CALCOCO1, SGK1, PRKCSH, DPYSL2, ARID5B, MXI1, DDR2, NFKBIA, ITM2C, JUNB,
HOOK1, CEBPD, PINK1, PLPPR3, GABARAPL1, SELENOP, PDPK1, VEGFA, LONP1, GADD45A, RXRA, PTP4A3, SOX4, YPEL5, CDKN1B, ATF3, PRNP, CEBPB, ZFP36, SMAD3, DUSP6, BMF, SATB1, SESN1, EPAS1,
E2F2, RGS2, FBXO32, STAT3, POLR1G, FANCA, IGF1R, SQSTM1, ID1, BNIP3L, CDK19, HSPB1, RHOB, PIK3R1, NFIL3, CD44, TNS1, NOTCH1, STAT1, S100A4, ID3, IGFBP3, GBP2, APOE, CTSD,
PBXIP1, GATD3, MRTFA, CXCR4, KLF9, CREBRF, EFNA1, GADD45G, GADD45B, JUND, KLF6, EFNA2, CBX7, SLC2A1, GSN, DHRS3, BCL2L1, XBP1P1, ATP1B1, ABCA1, ABTB1, GLRX, IER3, H2BC21, TINAGL1,
SOCS2, ZFP36L2, PIGU, MKNK2, FADS1, YPEL2, MEF2C, CAT, PNRC1, PBX1, MID1IP1, SELENBP1, HECA, SMIM29, PPARG, NFIX, INSIG1, TPM1, COL1A1, DUSP4, CELSR1, CBLB, GDF15, MEF2D, KIT,
PRSS23, NFE2L2, COQ8A, POLR1B, GLUL, DDIT3, CCN2, CTSF, ADM, NUPR1, ZFP36L1, SMAD7, TIMP2, CA2, DLEC1, TCP11L2, HMGCS1, ETS1, TSPAN7, ADGRG1, PMAIP1, JUP, CLU, CDKN1C, KAT2B,
MAFF, NR4A2, CDK6, ANK1, IGFBP5, WDTC1, CD55, SLC2A3, HIF1A, SLC40A1, RALGDS, TLE1, DNAJB2, MLF2, FYN, H1-2, PDCD4, PPP1R15A, H2AC6, DDR1, NR4A1, CREB1, PDK4, FGFR2, MVP,
BCL2, GNAS, FGFR1, MYLIP, TP53INP1, AHNAK, GJA1, SERPINB8, SDC4, GNPDA1, IRF1, HDAC5, CXXC1, EPRS1, PLPP3, MXD1, ABHD4, ADRB2, PHGDH, GC, RAP1GAP, CCND2, ALDOC, LRP10, LITAF,
ETS2, OPTN, TENT5C, PGAP3, FOSL1, ALDH2, SNCA, KCNH4, IRF9, CCN1, LPAR1, AKR1B1, XK, SERPINE1, MUC1, PTGS2, GATA3, TGM2, ECH1, LDLR, MAF, ATOSA, PLAAT3, STOM, HSPA1A,
TGFBR2, CD82, NRIP1, BAMBI, MINDY1, CXCL12, IFITM1, TM7SF2, FOXN3, FDFT1, TFRC, FZD9, FOSB, TSC22D1, THBS1, CHD6, RAB31, NR3C1, TRIB1, FZD7, GATA2, HERPUD1, EGR2, APP, BMAL1,
MT2A, TEF, COLEC11, CD24, EGFR, TRAF3, IRF7, TFDP1, FZR1, PCK2, PPARA, IRS1, KLF2, HHAT, MAFB, VSIG2, DDOST, TIMP3, PHLDA1, NPPC, FCGRT, SLC18A1, CAPN1, CFLAR

Transcription factor: FOXO4 (forkhead box O4)
